Organism: Homo sapiens
Source: Enrichr
Each entry lists genes read from a pathway figure of a published paper.

## PMC3482685 F2
Genes: TLR2, MYD88, TLR9, TLR5, MTOR, TLR4, SIGIRR, TLR3

## PMC3483025 F1
Genes: CPO, FECH, POR, UROD, UROS, PPOX

## PMC3484277 F1
Genes: IRS1, RHEB, PTEN, IGF1, TSC2, IGF2, GRB2, MTOR

## PMC3484421 F2
Genes: GSK3B, RHEB, BAD, PTEN, MTOR, EGFR, IGF1R, MDM2

## PMC3484588 F4
Genes: CD40, TRADD, FADD, TNF, TRAF2, BID

## PMC3485747 F1
Genes: GFPT1, RPS6, EIF4EBP1, AKT1, TSC2, MTOR

## PMC6757020 F10
Genes: CDKN2A, CDK4, BCL2, MITF, PDK1, SOX10, MTOR, PAX3

## PMC3492042 F5
Genes: DAO, LCK, FYN, GRB2, CBL, ITK, LAT

## PMC3492042 F8
Genes: PCNA, RAD21, CDK7, ORC2, CDK2, CSK, BUB3, SKP2

## PMC6909891 F1
Genes: IGF1, TSC2, ULK1, TSC1, MTOR

## PMC3492913 F1
Genes: BMPR2, SMAD5, SMAD4, SMAD1, BMPR1A

## PMC3493339 F1
Genes: AR, BTC, EGF, JUN, BAD, MTOR, CBL, SHE

## PMC6435963 F2
Genes: CR1, C5, CD59, VTN, C3

## PMC3494597 F1
Genes: NAE1, DEPTOR, MTOR, UBE2M, ATG5

## PMC7415199 F2
Genes: TLR2, STAT3, PLP2, NLRP3, TMPRSS2, TLR4, JAK2

## PMC3496019 F2
Genes: RELA, CXCR2, CXCR1, STAT3, IL6R, PTEN, BMI1

## PMC3496878 F4
Genes: PTEN, TSC2, TSC1, EIF4E, MTOR

## PMC3497051 F4
Genes: ATG3, ATG10, ULK2, ULK1, ATG7, MTOR, ATG5, ATG12

## PMC3497295 F1
Genes: EGF, EPO, RHEB, APAF1, VHL

## PMC3498232 F9
Genes: CAT, PRX, MYB, GDI2, ERF

## PMC3499189 F2
Genes: IRS1, RHEB, IGF1, TSC2, TSC1, IGF1R, LAT

## PMC8019700 F2
Genes: IL6, IL16, CDHR3, TLR8, TLR7, ICAM1, LDLR, TLR3

## PMC3499814 F2
Genes: ATF2, MAVS, TBK1, TRAF6, IRF3, TRIM25, TRAF3, TANK

## PMC6206292 F3
Genes: G6PC1, PIGQ, MIP, SI, PDGFB, GPI, CS

## PMC3499997 F2
Genes: LYN, BCR, SYK, PTPN22, BTK, BLNK, PLCG2, CD22

## PMC3500394 F1
Genes: LEF1, APC, LRP6, LRP5, TCF4, FOXM1

## PMC3501223 F1
Genes: ESRRB, NCOA3, SOX2, SALL4, LIF, NANOG, TCF3

## PMC3501616 F4
Genes: TGFB3, TRP63, IRF6, ARHGAP29, TFAP2A, TP63

## PMC3502106 F5
Genes: BMP4, FGF9, FGF10, WNT7B, BMPR1A

## PMC3502514 F1
Genes: GPX1, CRP, PRDX6, FGG, HP, TXNRD1, CFB

## PMC3502626 F7
Genes: RELA, CASP8, CASP9, CASP3, SIRT1

## PMC4170638 F6
Genes: GSK3B, APC, STAT3, LRP6, LRP5

## PMC3502787 F1
Genes: EGF, GSK3B, BAD, TGFA, HBEGF, MTOR

## PMC6268005 F2
Genes: UBIAD1, VCP, UBE2G2, HMGCR, MARCHF6

## PMC7569467 F1
Genes: IL10, IL16, NPY, PLP2, NLRP3, KMO, TLR4

## PMC3506510 F2
Genes: RHEB, PTEN, TSC2, TSC1, BRAF, RICTOR, MTOR

## PMC3507178 F3
Genes: ELOVL2, TG, ELOVL5, ELOVL6, ACSL1, LPL, FAS

## PMC3507272 F1
Genes: NRAS, HRAS, BRAF, KRAS, GRB2, RAF1

## PMC3507315 F2
Genes: ZAP70, JUN, PLAT, FYN, GRB2, LAT

## PMC3507315 F3
Genes: LYN, SYK, BTK, GRB2, ELK1, SOS1


Collection: PFOCR Pathways 2023
